microRNA set: Doxorubicin
Species: Mus musculus
Database: miEAA, SM2miR mature

microRNAs (24):
- mmu-miR-709
- mmu-let-7e-3p
- mmu-miR-335-3p
- mmu-miR-215-5p
- mmu-miR-34c-5p
- mmu-miR-298-5p
- mmu-miR-216b-5p
- mmu-miR-145a-3p
- mmu-miR-221-3p
- mmu-miR-135b-5p
- mmu-miR-708-5p
- mmu-miR-434-5p
- mmu-miR-384-3p
- mmu-miR-877-5p
- mmu-miR-208b-3p
- mmu-miR-383-5p
- mmu-miR-667-3p
- mmu-miR-218-2-3p
- mmu-miR-367-3p
- mmu-miR-29b-2-5p
- mmu-miR-337-3p
- mmu-miR-31-5p
- mmu-miR-692
- mmu-miR-21a-3p
